Transcription factor: ZNF682 (zinc finger protein 682)
Species: Homo sapiens
Database: ChEA3 tissue library, upper GI
Content: genes co-expressed with the factor in samples of this tissue

Co-expressed genes (300):
RP11-759F5.1, RP11-163G10.4, RP11-1109M24.7, RPL31P52, NDUFA5P11, RP11-697H10.1, PHETA2, POTEE, UBBP1, H3P12, CTLA4, MYO16, RAMACL, MTND6P19, SMCO1, RP11-111H13.1, SYCP2, YRDC, ADAM7, ALG6, TBC1D29P, MEGF9, FRMPD4, RPL12P35, AC016577.1,
ACADSB, RP11-927P21.5, MSH3, RP11-566K19.12, RP11-216N21.2, C1orf122, SFMBT1, FAM43B, PDCD7, RPS2P48, TREML4, AQP11, C22orf31, PHF23, NUDCD1, FKBP6, AC007365.4, TMEM26, MOXD1, RPL8P2, DLC1, ELF1, SEPTIN3, CMTR2, HAPLN1,
FANCM, AC068044.1, CCDC28B, RPS27AP1, PYCR1, FAM216B, TTC33, ZNRD2, CCZ1, RGS19, KCP, PXYLP1, DSCC1, SCAMP3, TMEM39A, FANCC, PRDM7, PBX1, PRRC1, OSGEPL1, SLC25A17, RP4-796I17.5, BET1, STOML3, AC084219.2,
HSFY1, APBB3, GTF2IP11, RALGPS2, YPEL1, HINFP, ARSF, PABIR3, GPBP1, ZFAND2B, C17orf67, RABGAP1, SMC5, DSTYK, FGFBP3, JUND, SCAF8, COMMD6, SEMA4A, RPL7P6, TERF1P5, RPL37, RPL23AP3, RPL27AP5, KDELR2,
MRPL44, RAB26, RABL3, NFXL1, TKFC, MOG, CCR6, RNF175, LPCAT2, ELF2, ZNF721, CDCA7L, AASS, GAR1, MTRR, S100A13, ATG16L1, UBA5, ZNF12, GALNTL6, CWC22, RDH14, AL353662.1, GPR173, ZNF343,
MTCO1P25, TMEM40, EDARADD, WNT2, THNSL2, PLEKHH3, ADAM29, RPL36A, CEACAMP10, RWDD4P2, FAM135B, NEXMIF, KIFBP, ARPC5L, NDUFA1, UGDH, RPS4XP7, GLG1, RND3, LRRN4CL, WDR83OS, KLHDC3, ZNF558, RP11-313J2.1, ZNF37BP,
OSTC, RAET1L, ZNF546, EFNA4, ATXN7L2, ODF2, XPNPEP1, ZNF182, PHLDB3, MLH3, CH17-5A7.1, PDS5B, SRSF9, QPRT, RP11-644F5.10, SPATA18, FAM162A, RASGRF2, MIS18BP1, NANS, C15orf40, CPT1B, CLDND1, CMKLR2, MIF4GD,
SLC30A6, HEBP1, TNRC18P3, GJC1, USE1, ZNF492, MGAT4EP, ARL15, GATC, CCDC186, MKRN3, F2RL2, PPCDC, KLHL29, NPIPB11, RAB34, RP11-1212A22.4, RP11-464D20.2, MFAP3, ZNF284, CTD-2542C24.2, HES4, ANGPTL2, ESR2, ITGB3BP,
KPNA3, FILIP1, TPSG1, ZDHHC13, TRA2B, TRAPPC6B, IBTK, NDST3, ATG7, COX6A2, RPS7P8, PRELID3B, TMEM205, METTL8, FMO9P, CTB-63M22.1, SUPT4H1, CATSPERB, ADH5, SLC2A5, TPBG, ADSL, AC004019.10, DNAJC5B, TMEM42,
RNF139, FARSA, ZNF91, KTI12, PDRG1, RAD54B, THAP11, DLG3, DDTL, DNAL1, SNX9, MYO9A, TTPA, ZSCAN18, ELP6, RPP40, SEC14L5, KBTBD12, MIR1199, COX19, ZNF532, AC011043.1, YARS2, ZNF207, RP11-726G1.1,
WNK4, RPS9, ZNF585A, CTC-512J14.1, HNRNPA1, PLEKHA4, CEP112, RPS18, P2RX6, PLA2G4B, ZNF578, RPSAP27, DUSP23, HVCN1, SIRT5, GPC4, SLC52A1, FANCG, GCNA, RP1-138B7.4, TNFRSF25, RPS29, PIEZO2, BAMBI, RNMT,
EHHADH, DLG1, TYMP, ANP32B, POTEB3, ZNF667, RPS10P20, CERT1, SLC30A8, LSM7, KCNH1, AP3S2, FOXH1, FXR1, BABAM1, RAE1, WDR4, RP11-206L10.2, RNF220, OR2A20P, FAM74A4, OGN, NLGN4X, CAPS2, RP11-306I1.1
